Organism: Gallus gallus
Source: Gene Ontology annotations
Aspect: biological process
Evidence codes: IBA biological aspect of ancestor

Genes annotated directly (2):
- LLGL1 (LLGL1, scribble cell polarity complex component): involved in, IBA
- LLGL2 (LLGL2, scribble cell polarity complex component): involved in, IBA

Further genes annotated to more specific terms (25):
PKHD1, HDAC3, DCTN1, SKA3, UBXN2B, NDEL1, GJA1, GPSM2, NDE1, ENKD1, CENPA, MOS, ITGB1, CDK5RAP2, HTT, NDC80, MAPRE1, ANKFN1L, NUMA1, SPDL1, CCDC66, PAFAH1B1, GPSM1, ANKFN1, NSFL1C

GO term: establishment of spindle orientation
Any process that set the alignment of spindle relative to other cellular structures.
Identifier: GO:0051294
Synonyms: orienting of spindle; spindle orientation
Parent terms: is a establishment of spindle localization; part of establishment of cell polarity
Child terms with annotated genes: establishment of mitotic spindle orientation (23); establishment of meiotic spindle orientation (2)
